# RABL6

Organism: Homo sapiens
Source: miEAA, NPInter mature

microRNAs (24):
hsa-miR-103a-2-5p, hsa-miR-1226-3p, hsa-miR-1251-5p, hsa-miR-125a-3p, hsa-miR-125b-1-3p, hsa-miR-1306-3p, hsa-miR-135b-5p, hsa-miR-145-3p, hsa-miR-28-3p, hsa-miR-296-3p, hsa-miR-3139, hsa-miR-324-3p, hsa-miR-346, hsa-miR-425-5p, hsa-miR-4319, hsa-miR-486-3p, hsa-miR-491-3p, hsa-miR-493-5p, hsa-miR-494-3p, hsa-miR-5195-3p, hsa-miR-532-3p, hsa-miR-665, hsa-miR-6884-5p, hsa-miR-708-3p
